# negative regulation of melanin biosynthetic process

Organism: Canis lupus familiaris
Source: Gene Ontology annotations
Aspect: biological process
Evidence codes: IEA electronic annotation; ISS sequence or structural similarity

Any process that stops, prevents, or reduces the frequency, rate or extent of the chemical reactions and pathways resulting in the formation of melanin.

Genes annotated directly (1):
- RAPGEF2 (Rap guanine nucleotide exchange factor 2): involved in, ISS

Genes annotated directly: involved in, IEA (4):
ASIP, MFSD12, OPN3, WNT5A

Identifier: GO:0048022
Synonyms: down regulation of melanin biosynthetic process; down-regulation of melanin biosynthetic process; downregulation of melanin biosynthetic process; negative regulation of melanin anabolism; negative regulation of melanin biosynthesis; negative regulation of melanin formation
Parent terms: is a regulation of melanin biosynthetic process; is a negative regulation of secondary metabolite biosynthetic process
Regulates: negatively regulates melanin biosynthetic process
